Organism: Homo sapiens
Source: Harmonizome dataset GeneRIF Biological Term Annotations
Set type: biological term
Association: gene-biological term associations from literature-supported statements describing functions of genes
Measurement: association by literature curation

Genes (12):
ACE IGF1 BGLAP TRIM63 FBXO32 VDR IL6 CNTFR PPARG INS IL18 MC3R

Set: fatfree
